microRNA set: GO0002360 t cell lineage commitment
Species: Mus musculus
Database: miEAA, miRWalk GO mature

microRNAs (14):
- mmu-miR-30e-5p
- mmu-miR-181a-5p
- mmu-miR-324-3p
- mmu-miR-503-5p
- mmu-miR-210-3p
- mmu-miR-34a-5p
- mmu-miR-449a-5p
- mmu-miR-340-5p
- mmu-miR-34c-5p
- mmu-miR-16-5p
- mmu-miR-497a-5p
- mmu-miR-181a-1-3p
- mmu-miR-195a-5p
- mmu-miR-15a-5p
